LINC01053
Homo sapiens, Enrichr library lncHUB lncRNA Co-Expression

Set type: genes whose expression correlates most with the named gene across public RNA-seq samples
Resource: https://amp.pharm.mssm.edu/lnchub/

Genes (100):
- ALDOC (aldolase, fructose-bisphosphate C)
- AMER2 (APC membrane recruitment protein 2)
- APBA2 (amyloid beta precursor protein binding family A member 2)
- APC2 (APC regulator of Wnt signaling pathway 2)
- ASTN1 (astrotactin 1)
- ATP1A2 (ATPase Na+/K+ transporting subunit alpha 2)
- ATP1B2 (ATPase Na+/K+ transporting subunit beta 2)
- BAALC (BAALC binder of MAP3K1 and KLF4)
- CATSPER4 (cation channel sperm associated 4)
- CBLL2 (Cbl proto-oncogene like 2)
- CDH20 (cadherin 20)
- CERS1 (ceramide synthase 1)
- CORO2B (coronin 2B)
- CPNE5 (copine 5)
- CSPG5 (chondroitin sulfate proteoglycan 5)
- CST3 (cystatin C)
- CTNNA2 (catenin alpha 2)
- CTNND2 (catenin delta 2)
- DBX2 (developing brain homeobox 2)
- DCLK2 (doublecortin like kinase 2)
- DENND2A (DENN domain containing 2A)
- DIPK1C (divergent protein kinase domain 1C)
- DTNA (dystrobrevin alpha)
- FAM107A (family with sequence similarity 107 member A)
- FAM181B (family with sequence similarity 181 member B)
- FEZ1 (fasciculation and elongation protein zeta 1)
- FGF1 (fibroblast growth factor 1)
- FMN2 (formin 2)
- GDF1 (growth differentiation factor 1)
- GFAP (glial fibrillary acidic protein)
- GOLGA6C (golgin A6 family member C)
- GPM6A (glycoprotein M6A)
- GPM6B (glycoprotein M6B)
- GPR37L1 (G protein-coupled receptor 37 like 1)
- GPRC5B (G protein-coupled receptor class C group 5 member B)
- HEPACAM (hepatic and glial cell adhesion molecule)
- HEPN1 (hepatocellular carcinoma, down-regulated 1)
- IL17D (interleukin 17D)
- IQCK (IQ motif containing K)
- JAM2 (junctional adhesion molecule 2)
- KCNIP1 (potassium voltage-gated channel interacting protein 1)
- KCNJ10 (potassium inwardly rectifying channel subfamily J member 10)
- LGI1 (leucine rich glioma inactivated 1)
- MAGI2 (membrane associated guanylate kinase, WW and PDZ domain containing 2)
- MAPK4 (mitogen-activated protein kinase 4)
- MIR9-1HG (MIR9-1 host gene)
- MLC1 (modulator of VRAC current 1)
- MRO (maestro)
- MTSS2 (MTSS I-BAR domain containing 2)
- NACC2 (NACC family member 2)
- NCAN (neurocan)
- NFILZ (NFIL3 like basic leucine zipper)
- NIM1K (NIM1 serine/threonine protein kinase)
- NPAS3 (neuronal PAS domain protein 3)
- OLFM2 (olfactomedin 2)
- OR4C5 (olfactory receptor family 4 subfamily C member 5)
- OR4D9 (olfactory receptor family 4 subfamily D member 9)
- OR4K2 (olfactory receptor family 4 subfamily K member 2)
- OR5W2 (olfactory receptor family 5 subfamily W member 2)
- OR6S1 (olfactory receptor family 6 subfamily S member 1)
- OR9Q1 (olfactory receptor family 9 subfamily Q member 1)
- PCDHGA4 (protocadherin gamma subfamily A, 4)
- PCDHGA6 (protocadherin gamma subfamily A, 6)
- PCDHGA8 (protocadherin gamma subfamily A, 8)
- PCDHGA9 (protocadherin gamma subfamily A, 9)
- PCDHGB3 (protocadherin gamma subfamily B, 3)
- PCYT1B (phosphate cytidylyltransferase 1B, choline)
- PLEKHB1 (pleckstrin homology domain containing B1)
- POU3F2 (POU class 3 homeobox 2)
- PPP2R2B (protein phosphatase 2 regulatory subunit Bbeta)
- PROP1 (PROP paired-like homeobox 1)
- PSD2 (pleckstrin and Sec7 domain containing 2)
- PURG (purine rich element binding protein G)
- RAB41 (RAB41, member RAS oncogene family)
- RASSF2 (Ras association domain family member 2)
- RFTN2 (raftlin family member 2)
- RFX4 (regulatory factor X4)
- RGMA (repulsive guidance molecule BMP co-receptor a)
- SCGB1C1 (secretoglobin family 1C member 1)
- SCGB1C2 (secretoglobin family 1C member 2)
- SFXN5 (sideroflexin 5)
- SLC1A2 (solute carrier family 1 member 2)
- SLC1A3 (solute carrier family 1 member 3)
- SLC25A53 (solute carrier family 25 member 53)
- SLC35G3 (solute carrier family 35 member G3)
- SLC35G4 (solute carrier family 35 member G4)
- SLCO1C1 (solute carrier organic anion transporter family member 1C1)
- SMOX (spermine oxidase)
- SNN (stannin)
- SPACDR (sperm acrosome developmental regulator)
- SPATA3 (spermatogenesis associated 3)
- STRIP1 (striatin interacting protein 1)
- SYT11 (synaptotagmin 11)
- TAAR5 (trace amine associated receptor 5)
- TMEM225 (transmembrane protein 225)
- TRIM9 (tripartite motif containing 9)
- TSC22D4 (TSC22 domain family member 4)
- TTYH1 (tweety family member 1)
- TUBB2B (tubulin beta 2B class IIb)
- VXN (vexin)
